Organism: Homo sapiens
Source: DoRothEA, low-confidence levels D and E
Confidence scale: A (highest, curated) to E (lowest, predicted from motifs or co-expression)

Confidence E, positive mode of regulation (939):
ABCA10, ABCC11, ABCC8, ABCD1, ABI3BP, ABR, ABTB3, ACAD8, ACOT9, ACSL1, ACVRL1, ADA2, ADAM28, ADAM8, ADAMTS2, ADAMTSL4, ADCY1, ADCY7, ADGRE2, ADH1A, ADISSP, AGAP2, AGO4, AIF1, AIMP1,
AK9, AKAP4, AKNA, AKR1B1, AKT2, ALDH1A3, ALDH3B1, ALLC, ALOX15B, ALOX5, ALOX5AP, AMMECR1, ANAPC4, ANK3, ANKRD28, ANKRD44, ANP32B, ANPEP, ANXA2, AOAH, AP2A2, AP5Z1, APBB1IP, APH1B, API5,
APOBR, APOO, APP, ARFGEF3, ARHGAP27, ARHGAP30, ARHGAP4, ARHGAP44, ARHGAP45, ARHGAP9, ARHGEF1, ARHGEF18, ARID3A, ARID4B, ARL4A, ARL5C, ARMCX3, ARPC1B, ARPP21, ARRB2, ARRDC2, ART1, ASB8, ASGR2, ATL2,
ATOSB, ATP6V0A1, ATP8B2, ATP8B4, ATRX, AXL, B4GALT3, B4GALT7, B9D2, BCAT1, BDNF, BEST1, BIN2, BLTP1, BRCA2, BRINP2, BRPF1, BSPRY, BTBD19, BTK, C11orf21, C12orf56, C16orf54, C19orf38, C1orf162,
C1orf185, C1QA, C1QB, C1QC, C1R, C1RL, C1S, C2, C3AR1, C4orf33, C5AR1, C5AR2, CABLES1, CABP4, CACNA2D4, CAGE1, CALHM2, CAPN3, CARD8, CARD9, CASS4, CATIP, CATSPER1, CAV1, CAV2,
CBX5, CCDC157, CCDC174, CCDC188, CCDC200, CCDC88A, CCDC88B, CCDC89, CCND1, CCR2, CCR5, CD14, CD163, CD163L1, CD180, CD1C, CD1D, CD300A, CD300C, CD300E, CD300LB, CD300LF, CD33, CD37, CD4,
CD53, CD72, CD74, CD84, CD86, CD8A, CD93, CDH2, CDHR1, CDK14, CDK8, CDKN3, CEACAM4, CELF1, CELF2, CELF5, CEP350, CERKL, CFAP65, CFD, CFP, CHD9, CHFR, CHGA, CHN2,
CHPF2, CHRD, CHST13, CHST15, CHUK, CIITA, CILK1, CLCN3, CLDN2, CLEC10A, CLEC12A, CLEC12B, CLEC4A, CLEC4D, CLEC4E, CLEC4G, CLEC5A, CLEC7A, CLECL1, CLK3, CLLU1, CMKLR1, CMTM3, CMTM7, CNTD1,
COBL, COBLL1, COL1A1, COL3A1, COL5A1, COL5A2, COL6A3, COLGALT1, COLQ, COMMD4, COPA, COQ10B, CORO1A, CORO7, CPA3, CPAP, CPLANE1, CPVL, CR1, CRB1, CREBRF, CREM, CSF1R, CSF2RA, CSF3R,
CSMD1, CSNK1G1, CST9, CTDSP1, CTSA, CTSB, CTSZ, CXCL16, CXorf65, CXXC1, CYB5B, CYBA, CYBB, CYP24A1, CYP2S1, CYSLTR2, CYTH4, DAB2, DAGLB, DCAF11, DCHS1, DCX, DEFB1, DENND1C, DEPDC1B,
DNAI3, DNAJB4, DOCK2, DOCK4, DOK1, DOK2, DOK3, DPEP2, DPEP3, DPP10, DPYSL2, DSG1, DTWD1, EBI3, EDA2R, EDN1, EFCAB13, EFEMP2, EFHD2, EIF2AK4, EIF3A, EIF3F, ELMO1, ELN, ELOVL7,
EMB, EMILIN1, EMILIN2, ENTREP2, EPB41L3, EPSTI1, ERC2, ERP27, ESR1, EVI2A, EVI2B, FAM13A, FAM186A, FAM194C, FAM78A, FAT4, FBLN2, FBP1, FBXO25, FBXO39, FCAMR, FCER1G, FCER2, FCGR2A, FCGR2B,
FCGRT, FCHO1, FERMT3, FES, FGD2, FGL2, FGR, FHAD1, FIG4, FKBP10, FLT3, FMN1, FMN2, FMNL1, FOLR2, FPR3, FRMD6, FRYL, FSTL3, FUT4, FUZ, FYB1, FYN, GAA, GAB3,
GABRA1, GABRA4, GABRG1, GAPT, GATAD1, GBGT1, GBP5, GCH1, GDA, GDI2, GFRA2, GGT5, GHRL, GIP, GLIPR1, GLIPR2, GLOD5, GMFG, GMIP, GNA15, GNG4, GOLT1B, GOPC, GOSR1, GPBAR1,
GPBP1, GPR132, GPR183, GPR34, GPR65, GPSM3, GRIK2, GRIK5, GRK2, GRK3, GSAP, GSDME, GSK3B, GSTK1, GUF1, H2AC8, H2BC5, HAVCR2, HCK, HCLS1, HCST, HDAC7, HDHD2, HEPACAM, HEPH,
HEXA, HEXIM2, HFE, HIVEP3, HLA-DMA, HLA-DMB, HLA-DOA, HLA-DPA1, HLA-DPB1, HLA-DRB1, HLA-G, HMGCR, HNF4A, HNRNPA1, HOMER3, HOXD4, HRH1, HS1BP3, HSD11B1, HSD17B13, HTR6, HTRA4, IFFO1, IGSF21, IKZF1,
IL10, IL10RA, IL12RB1, IL16, IL17F, IL17RA, IL18, IL18R1, IL34, IMPDH1, INPP5D, IPCEF1, IQSEC1, IRAK3, IRF5, IRF8, ITFG2, ITGAM, ITGAX, ITGB2, ITGB6, JADE1, JAML, KCNAB1, KCNAB2,
KCNC3, KCNE1, KCNH4, KCNJ1, KCNJ16, KCNK6, KCNQ1, KCTD6, KIAA1755, KIF21B, KIF5B, KIF6, KLHL6, KRT25, KRTAP2-4, L3MBTL4, LAIR1, LAPTM5, LARP4, LAT2, LCA5L, LCP2, LDAF1, LGR5, LILRA1,
LILRA2, LILRA6, LILRB1, LILRB2, LILRB3, LILRB4, LILRB5, LIMD2, LINGO3, LMNTD2, LMO2, LMO4, LNP1, LNX1, LOXL3, LPAR5, LPCAT2, LPXN, LRP1, LRRC25, LRRC4C, LRRC7, LRRC70, LRRK1, LRRK2,
LST1, LTB4R, LTB4R2, LTBP4, LY6G5B, LY86, LYL1, LYSMD2, LYZL1, M1AP, MAFB, MAGEE1, MAGEE2, MAGEF1, MAN2B1, MAP3K12, MAP3K8, MAP4K1, MAP7D3, MAPK8, MARCHF11, MARCHF2, MARCKS, MARCO, MARVELD1,
MBNL1, MCMDC2, MDGA1, MEFV, MEIS1, MERTK, METRNL, MFGE8, MFSD1, MGAM, MGRN1, MID1, MID2, MIDN, MILR1, MKNK1, MLLT6, MMP19, MMP2, MMP25, MPEG1, MPP1, MPPE1, MPRIP, MRC1,
MRPL51, MRRF, MS4A14, MS4A4A, MS4A4E, MS4A6A, MS4A7, MSL3, MSR1, MSRB2, MTFP1, MTG1, MTNR1B, MTRNR2L4, MTX1, MUC1, MXRA8, MYBPC3, MYH3, MYH7B, MYH9, MYO1F, MYO3B, MYO7A, NAGLU,
NANOGNB, NCAPD2, NCF2, NCF4, NCKAP1L, NCKAP5L, NDRG2, NDST2, NDUFC1, NDUFS6, NEU1, NEURL2, NF1, NFAM1, NHP2, NKIRAS2, NLRC5, NLRP12, NLRP3, NLRP6, NNT, NOD2, NPAT, NPC2, NQO1,
NRBF2, NRG1, NRL, NRROS, NXF3, NXT2, OCLN, OLFML2B, OLFML3, OR13A1, OR13F1, OR51A2, OR51A4, OR51I1, OR51I2, OR9K2, ORAI2, OSBP2, OSCAR, OSCP1, OVCH2, P2RX6, P3H1, P4HB, PALD1,
PAM16, PANK1, PARP15, PARP2, PARP9, PARVG, PC, PCBP2, PCDH15, PCDH9, PCDHA4, PCOLCE, PCYOX1, PDE3B, PDGFRA, PFKL, PGC, PHC1, PHETA2, PHLDB1, PHOSPHO1, PI4K2A, PICALM, PIK3CD, PIK3R5,
PIK3R6, PIRT, PLA2G15, PLAA, PLB1, PLBD1, PLBD2, PLCB2, PLD2, PLD3, PLD4, PLEC, PLEKHA5, PLEKHA7, PLEKHM2, PLEKHO1, PLEKHO2, PLP1, PLTP, PLXND1, PMEPA1, PODN, POU2F2, POU6F1, PPIE,
PPM1F, PPM1M, PPP2R5D, PPP4R1, PRAM1, PRDM1, PRDM12, PREX1, PRG4, PRKAA1, PRKAG2, PRKAR2A, PRKD3, PRKG1, PRMT1, PRP4K, PRPF8, PRPS1, PRR13, PRR30, PRSS3, PRSS36, PRXL2C, PSAP, PSAT1,
PSEN1, PSTPIP1, PSTPIP2, PTAFR, PTGFR, PTPN13, PTPN22, PTPN6, PTPRE, PTPRJ, PXN, QTGAL, R3HDM2, RAB31, RAB34, RAB3GAP1, RAB44, RAD51D, RAI1, RASA3, RASAL3, RASGRP2, RASGRP4, RASL10A, RASSF2,
RASSF4, RASSF7, RBM34, RBM8A, RECQL, RENBP, REX1BD, RGS18, RGS19, RHBDF2, RHEX, RHOF, RIN3, RMDN2, RNASE1, RNASE6, RNF150, RNF166, RNF175, RPGRIP1, RPP30, RPRD2, RSAD2, RTN4IP1, RUBCNL,
S1PR4, SAMSN1, SASH3, SCIMP, SCN1B, SEL1L, SELPLG, SERPINF1, SERPING1, SFMBT2, SFXN3, SGMS1, SGSH, SH2B3, SH3PXD2B, SH3TC1, SHCBP1, SIGLEC1, SIGLEC10, SIGLEC11, SIGLEC12, SIGLEC14, SIGLEC7, SIGLEC8, SIGLEC9,
SIPA1, SIRPB2, SKOR1, SLA, SLAIN1, SLAMF8, SLC11A1, SLC12A3, SLC15A3, SLC16A5, SLC17A1, SLC17A2, SLC17A4, SLC1A3, SLC22A7, SLC22A9, SLC24A4, SLC25A45, SLC2A5, SLC2A8, SLC35D1, SLC35D4, SLC35F4, SLC36A1, SLC37A2,
SLC39A13, SLC43A2, SLC46A3, SLC4A8, SLC67A1-AS, SLC7A7, SLC9A8, SLCO2B1, SMAP2, SMARCA2, SNAI3, SNX20, SNX8, SOX3, SPATA31H1, SPATC1, SPI1, SPN, SPRR4, SPSB4, SRGAP2, SSH2, ST18, STAB1, STAMBP,
STARD8, STAT5A, STIM2, STK17B, STRA6, STX17, SUCLG2, SYCP1, SYDE1, SYK, SYNE1, SYNE3, TACC2, TANGO2, TAS2R46, TASL, TBC1D10A, TBC1D12, TBCCD1, TBCK, TBX19, TBXAS1, TCF4, TCN2, TECTA,
TEP1, TEX10, TEX261, TEX56P, TFCP2L1, TFDP2, TFE3, TFEC, TGFBI, THEMIS2, THOC5, TIPE2, TJP2, TLCD4, TLR1, TLR2, TLR6, TLR7, TLR8, TM6SF1, TMC8, TMED7, TMED7-TICAM2, TMEM106A, TMEM131L,
TMEM161A, TMEM204, TMEM236, TMEM255B, TMEM256, TMEM45B, TMEM69, TMEM91, TMIGD3, TNFAIP2, TNFRSF1B, TNFSF13, TNFSF8, TNIK, TNRC18, TNRC6C, TP53BP1, TPBGL, TPSAB1, TPSB2, TRAF3IP2, TRAF3IP3, TREM2, TREML1, TRIM15,
TRIO, TRPM2, TSACC, TSGA13, TSPAN4, TSR3, TTBK1, TTC39C, TTYH3, TUBGCP4, TXNDC15, TYK2, TYMP, TYROBP, U2AF1L4, UBXN11, UCHL1, UGT2B15, UGT2B17, UNC93B1, USO1, USP22, USP9Y, UVRAG, VAV1,
VMO1, VPS39, VPS45, VPS50, VPS54, VSIG4, VSIR, VSX2, WAS, WDFY4, WDR48, WDR81, WDR91, WIPF1, ZBTB20, ZBTB47, ZC3H12D, ZCWPW1, ZDHHC24, ZDHHC8, ZIC1, ZKSCAN4, ZMYND15, ZNF382, ZNF385A,
ZNF469, ZNF484, ZNF532, ZNF551, ZNF556, ZNF592, ZNF605, ZNF608, ZNF655, ZNF776, ZNF812P, ZNF827, ZNF839, ZSCAN20

Transcription factor: VENTX (VENT homeobox)
